Organism: Saccharomyces cerevisiae S288C
Source: Alliance of Genome Resources disease annotations
Evidence codes: IEA electronic annotation

Associated genes (1):
- PUT1 (proline dehydrogenase): implicated via orthology, IEA based on PRODH (Hsa); IEA based on slgA (Dme)

Disease: hyperprolinemia type 1
A hyperprolinemia that has material basis in homozygous or compound heterozygous mutation in the proline dehydrogenase gene on chromosome 22q11.
Identifier: DOID:0080542
Synonyms: HPI; Hyperprolinemia Type I; HYRPRO1; proline dehydrogenase deficiency; proline hydrogenase deficiency; proline oxidase deficiency
Parent terms: is a autosomal recessive disease; is a hyperprolinemia
